Organism: Homo sapiens
Source: UniBind robust binding sites (part 2 of 11)
Method: ChIP-seq peaks with a well-placed motif match, within 1000 bases of a transcription start site; from most of the collection's experiments

Genes with a site, most supported first, continued:
DCLRE1C, RPP38, RPP38-DT, ARL5B, DNAJC1, ENKUR, THNSL1, ZNF33B, LOC105378268, ZNF239, WASHC2A, WASHC2EP, EGR2, CCAR1, PALD1, PSAP, COMTD1, RPS24, PTEN, LIPA, FGFBP3-AS1, FGFBP3, IDE, KIF11, NOC3L,
ENTPD1-AS1, HPS1, HPS1-AS1, ENSG00000289758, LZTS2, PITX3, PDCD11, ATP5MK, NSMCE4A, PSTK, C10orf143, STK32C, AC068580.1, ENSG00000250644, RRP8, ILK, AC091564.2, SYT9-AS1, TMEM9B, ENSG00000254860, LINC02709, PSMA1, CCDC34, METTL15, ARL14EP,
ARL14EP-DT, TCP11L1, ZNF408, ARHGAP1, RTN4RL2, OSBP, VPS37C, FADS1, MARK2, MACROD1, FKBP2, BATF2, POLA2, ENSG00000285816, AP000944.6, CCDC85B, AIP, NDUFV1, NDUFV1-DT, NUDT8, ALDH3B1, LTO1, ARRB1, EMSY, EMSY-DT,
MRE11, ANKRD49, AASDHPPT, KBTBD3, NPAT, ATM, DLAT, TIMM8B, SDHD, ENSG00000255292, BUD13, BUD13-DT, ZPR1, SIK3, AP000757.2, CHEK1, ENSG00000288907, ADIPOR2, ENSG00000255966, USP5, MGST1, BICD1, BICD1-AS1, YAF2, PUS7L,
IRAK4, SLC38A4-AS1, CCNT1, DDN, FMNL3, BCDIN3D, POU6F1, TNS2-AS1, ATF7, ATF7-NPFF, CBX5, ENSG00000289154, PA2G4, NEMP1, XPOT, MDM2, FAABTP, NAP1L1, ATP2B1, ATP2B1-AS1, LTA4H, CFAP54, LINC02453, MVK, MMAB,
GIT2, PPTC7, SH2B3, ERP29, TMEM116, DRC10, PEBP1, GCN1, MLEC, CAMKK2, ORAI1, TMEM120B, MPHOSPH9, RILPL1, EP400, GTF3A, PAN3, NAA16, FNDC3A, RCBTB1, INTS6-AS1, SUGT1, SUGT1-DT, BORA, MZT1,
MYCBP2, LOC127898562, MIR17HG, GPR180, TM9SF2, ENSG00000203441, POGLUT2, BIVM-ERCC5, F10-AS2, TFDP1, DTD2, ENSG00000203546, MIA2, MIA2-AS1, DORIP1, ENSG00000258633, ENSG00000214900, MLH3, AC007686.3, IRF2BPL, ZC3H14, DGLUCY, SNHG10, GLRX5, SETD3,
AL160313.1, HSP90AA1, TEX22, DPH6, DPH6-DT, CCDC32, KNL1, ELL3, MFAP1, SLC28A2-AS1, AC051619.11, RSL24D1, ZNF280D, SNX1, CIAO2A, PIF1, CLPX, CILP, RNU5B-1, KIF23-AS1, KIF23, MYO9A, SENP8, PKM, ADPGK,
ADPGK-AS1, RPP25, MAN2C1, ENSG00000260274, SNUPN, ENSG00000260235, ETFA, SCAPER, MIR1469, SELENOS, NPRL3, MCRIP2, STUB1, TSR3, GNPTG, MLST8, AMDHD2, TIGD7, ZNF75A, NAA60, HMOX2, NMRAL1, UBALD1, SMG1, ENSG00000260352,
GGA2, ENSG00000261459, SRCAP, SRCAP-AS1, ARMC5, ORC6, ABCC12, SIAH1, KIFC3, SLC38A7, ENSG00000260851, EXOSC6, ADAT1, GCSH, ENSG00000260643, ENSG00000284512, ENSG00000197943, MAP1LC3B, SNAI3-AS1, PIEZO1, GALNS, TRAPPC2L, ANKRD11, VPS9D1-AS1, TIMM22,
WDR81, RPA1, SMYD4, MNT, CTNS, SHPK, ENSG00000262304, C1QBP, ENSG00000215067, RNASEK, ENSG00000279152, ENSG00000271002, RANGRF, DRC3, TOM1L2, SHMT1, ENSG00000289453, WSB1, MIR4522, POLDIP2, VMA12, ENSG00000258924, DHRS13, MIR193A, AC003101.2,
COPRS, PIGW, MYO19, AATF, PSMB3, RPL23, SNORA21, MIEN1, THRA, ENSG00000287644, ACLY, STAT5B, MLX, RPL27, ENSG00000261514, ATXN7L3, ENSG00000267278, MAP3K14, KPNB1-DT, SCRN2, CBX1, FAM117A, TOB1, TOB1-AS1, HLF,
ENSG00000286732, SRSF1, ENSG00000266086, TANC2, AC005972.3, GNA13, AXIN2, PRKAR1A, FDXR, USH1G, OTOP2, JPT1, WBP2, MIR636, SEPTIN9, TK1, AFMID, CBX8, TBC1D16, AC120024.1, CEP131, ACTG1, AC139530.1, ENSG00000262660, MRPL12,
P4HB, MAFG, MILIP, FASN, YES1, AP000894.4, RNF138, ENSG00000265008, MAPRE2, INO80C, ENSG00000267140, ENSG00000289891, BCL2, TMX3, MIER2, ENSG00000267751, POLRMT, RNF126, ARHGAP45, FAM174C, PLK5, AC027307.1, PLEKHJ1, SF3A2, MIR6789,
SPPL2B, LSM7, APBA3, MRPL54, PIAS4, MAP2K2, ANKRD24, CHAF1A, HDGFL2, PTPRS, HSD11B1L, MICOS13, ENSG00000289543, MLLT1, ICAM1, KEAP1, KRI1, ILF3-DT, SMARCA4, NFIX, HACL2, ENSG00000273654, PGPEP1, KXD1, NR2C2AP,
ZNF567, ENSG00000225975, ZNF850, ZNF850-DT, SIPA1L3, WDR87, SUPT5H, TIMM50, PSMC4, MAP3K10, SPTBN4, NUMBL, HNRNPUL1, ZNF180, NECTIN2, PPP1R13L, POLR1G, ENSG00000279407, IRF2BP1, BBC3, BAX, SNRNP70, C19orf73, PIH1D1, ALDH16A1,
RPL13A, IL4I1, ATF5, NUP62, ENSG00000142539, C19orf48P, ZNF331, ZNF837, SH3YL1, ACP1, RNASEH1, RNASEH1-DT, ENSG00000286905, COLEC11, PDIA6, SMC6, SLC5A6, ATRAID, IFT172, ZNF512, ENSG00000259080, LOC100505774, PPP1CB, TRMT61B, WDR43,
BIRC6, TTC27, NDUFAF7, CEBPZ, EML4-AS1, ZFP36L2, EPCAM, MSH6, CHAC2, ACYP2, ENSG00000289065, RTN4, PUS10, PEX13, USP34, USP34-DT, SH2D6, AC062037.3, USP39, POLR1A, PTCD3, ZNF514, REV1, TGFBRAP1, UXS1,
ZC3H8, ZC3H6, SLC20A1, ENSG00000237753, STEAP3, TMEM185B, SFT2D3, UGGT1, ENSG00000289982, RIF1, WDSUB1, ENSG00000213160, DLX2, DLX2-DT, STK17B, CFLAR, CASP8, NDUFS1, EEF1B2, ENSG00000277502, KANSL1L, AC006994.2, PNKD, BCS1L, ZNF142,
TTLL4, CNPPD1, DNPEP, DNPEP-AS1, PTMA, UBE2F, UBE2F-SCLY, HES6, COPS9, THAP4, ENSG00000233806, ZCCHC3, SRXN1, ADISSP, ENSG00000274949, PCNA, SHLD1, TMX4, ENSG00000229766, SMIM26, ENSG00000284776, ENTPD6, CBFA2T2, RALY, RALY-AS1,
EDEM2, PHF20, DLGAP4, TGIF2, TGIF2-RAB5IF, DSN1, TTPAL, LINC01260, NEURL2, PCIF1, AL162458.1, TP53RK, ENSG00000271784, RNF114, PEDS1, PEDS1-UBE2V1, ADRM1, SOD1, ENSG00000234509, SCAF4, IFNAR1, ENSG00000289238, RCAN1, HLCS, PIGP,
TTC3, ETS2, BRWD1, ENSG00000255568, AP001619.1, PRDM15, PKNOX1, COMT, KLHL22, SDF2L1, ENSG00000284630, MAPK1, ZNRF3, MORC2, TUG1, HMOX1, GCAT, GTPBP1, CBX6, RANGAP1, DESI1, XRCC6, C22orf46P, SREBF2, TCF20,
LINC01315, PACSIN2, LOC730668, LOC124906209, THUMPD3, AC026191.1, BRK1, ATG7, VGLL4, COL6A4P1, BTD, UBP1, GOLGA4, TMEM42, MIR564, SMARCC1, NME6, ENSG00000289043, TREX1, GPX1, IP6K1, GNAI2, IFRD2, MAPKAPK3, ARF4,
ENSG00000272146, FOXP1, NXPE3, NFKBIZ, ALCAM, C3orf52, ATP6V1A, CHCHD6, STAG1, PCOLCE2, HLTF, HLTF-AS1, TBL1XR1, MCCC1, TMEM41A, TMEM41A-DT, LSG1, LINC01968, LINC01972, ACAP2, TNK2, TMEM175, GAK, NELFA, SLC75A1,
LYAR, ZBTB49, MRFAP1L1, RELL1, UBE2K, DANCR, MIR4449, SRD5A3, ENSG00000288695, SRP72, ENSG00000289393, UBA6, UBA6-DT, GRSF1, ANKRD17, NAAA, BMP2K, CYP2U1-AS1, HADH, OSTC, ELF2, ENSG00000288785, TMEM192, NEK1, ENSG00000198948,
ACSL1, SLC9A3-OT1, ENSG00000225138, TENT4A, TARS1, ENSG00000249572, RAD1, BRIX1, DNAJC21, TBCA, HOMER1, RPS23, RASA1, RHOBTB3, RGMB, RGMB-AS1, TRIM36, CCDC112, LMNB1-DT, SAR1B, SMAD5, ENSG00000275646, PURA, LOC124900193, ANKHD1,
NSG2, NSD1, ENSG00000246334, PRR7, HNRNPAB, ENSG00000289390, CLK4, HMGB3P22, MGAT1, AC008443.9, LINC01600, LINC02521, ENSG00000271361, ENSG00000288612, RPP40, RREB1, EEF1E1, LOC105374910, ENSG00000265818, MCUR1, AL353152.2, ENSG00000271888, ALDH5A1, GMNN, H4C8,
H2AC15, MRPS18B, PPP1R10, HCG27, AL662844.4, NEU1, PFDN6, WDR46, ZBTB9, ENSG00000274259, RPL10A, SRPK1, KCTD20, PXT1, SRSF3, PPIL1, TMEM63B, MRPL14, GSTA4, RN7SK, ELOVL5, B3GAT2, PNRC1, PM20D2, PM20D2-AS1,
FBXL4, ZBTB24, ZBTB24-DT, MCM9, AL137009.1, ARID1B, SOD2, ENSG00000270419, QKI, MPC1, LOC105375118, GPR146, PSMG3, PSMG3-AS1, ZNF316, TMEM106B, ANKMY2, IGF2BP3, ENSG00000289109, EEPD1, ANLN, POLD2, YKT6, HUS1, CRCP,
ENSG00000290090, RABGEF1P1, RABGEF1, AC027644.3, POM121, EIF4H, GTF2I, POR, MIR4651, ZP3, TMEM243, DBF4, SLC25A40, MTERF1, LOC112267986, TRIP6, MIR6875, VGF, PLOD3, ZNHIT1, ALKBH4, LRWD1, MIR5090, CBLL1, CBLL1-AS1,
ENSG00000004866, MEST, PDIA4, GALNT11, Metazoa_SRP, ACTR3B, ENSG00000289146, PPP1R3B, ENSG00000248538, PPP3CC, SLC25A37, SNORD13, EIF4EBP1, BAG4, LSM1, KAT6A, SLC20A2, RB1CC1, MTFR1, MYBL1, FABP5, ENSG00000254027, TMEM64, OTUD6B, OTUD6B-AS1,
TP53INP1, MTERF3, PTDSS1, MTDH, AP002982.2, SLC25A32, DCAF13, OXR1, ZHX2, ENSG00000272384, SQLE, SQLE-DT, CYRIB, ENSG00000253720, TSNARE1, PLEC, ZNF34, ZNF7, C8orf33, KANK1, SMARCA2, CCDC171, PLIN2, MTAP, ENSG00000264545,
CAAP1, CHMP5, BAG1, ALDH1B1, AGTPBP1, AL590705.1, ENSG00000254483, SUGT1P4-STRA6LP, CT70, SLC31A2, RGS3, TRIM32, ASTN2, STOM, LOC102723324, TTLL11, RBM18, MRRF, ENSG00000229582, DPM2, ODF2, SH3GLB2, AL161785.2, WDR5, ENSG00000273249,
QSOX2, PHPT1, ENSG00000288873, SYAP1, POLA1, MED14, ENSG00000234636, ZNF674-AS1, ZNF674, PQBP1, TIMM17B, PRAF2, WDR45, PRICKLE3, CCNB3, TAF1, DIAPH2, AL035427.1, AL035427.2, MORF4L2, ENSG00000231154, ENSG00000289923, WDR44, CUL4B, ENSG00000225046,
BCAP31, GNB1-DT, RERE, ENO1, ENO1-AS1, H6PD, PIK3CD-AS2, AGMAT, TMCO4, HSPG2, TEX46, PITHD1, ELOA-AS1, LYPLA2, PNRC2, RHCE, MACO1, PAQR7, PDIK1L, UBXN11, AL445490.1, FAM76A, AL020997.5, STX12, AL020997.2,
PHACTR4, ADPRS, TRAPPC3, MRPS15, BMP8B, LOC101929536, ZNF684, NFYC, LINC01144, GPBP1L1, LRRC41, UQCRH, AL513218.2, ITGB3BP, EFCAB7, ENSG00000288804, AK4, DNAI4, MIER1, ENSG00000289394, ZRANB2, SYDE2, LMO4, LRRC8D, ENSG00000272931,
ALG14, AGL, CDC14A, EXTL2, SLC30A7, AC104506.1, DPH5, DPH5-DT, PSRC1, DENND2D, LOC101928718, DDX20, WARS2, WARS2-AS1, ANP32E, RNU2-17P, MRPS21, PIP5K1A, CLK2, DUSP23, PFDN2, NIT1, FAM78B, CD247, RABGAP1L,
ABL2, ENSG00000273004, TIMM17A, LINC02608, PPP2R5A, TGFB2, ENSG00000232480, IARS2, RAB3GAP2, DUSP10, MIA3, DEGS1, SRP9, COQ8A, C1orf35, TRIM11, H2AC25, H2BC26, RAB4A, RAB4A-AS1, IRF2BP2, USP6NL, USP6NL-AS1, CAMK1D, TRDMT1,
OTUD1, AL512603.2, WAC, ENSG00000254635, ARHGAP12, ITGB1, ITGB1-DT, ZNF33A, ZNF487, OGDHL, JMJD1C, DNAJC12, HERC4, DDX50, PPP3CB, PPP3CB-AS1, ENSG00000279689, KAT6B, VDAC2, IFIT5, TNKS2, TNKS2-DT, PDLIM1, ZNF518A, AC021037.1,
TM9SF3, SLF2, AL138762.1, FBXW4, ELOVL3, GPAM, NANOS1, LINC03036, PRDX3, RGS10, ENSG00000226900, RNH1, CHID1, NAP1L4, LOC124902629, ENSG00000289919, MICAL2, PDE3B, NCR3LG1, AC124798.2, HTATIP2, FJX1, AC116021.1, PACSIN3, NR1H3,
SLC39A13, SLC39A13-AS1, ZDHHC5, LRRC10B, FADS3, INCENP, AP002793.1, HNRNPUL2-BSCL2, RTN3, TRPT1, NUDT22, LOC114841035, PPP1R14B, PPP1R14B-AS1, PRDX5, TRMT112, AP005273.2, SAC3D1, LTBP3, SF3B2, B4GAT1, DPP3, ENSG00000255517, CTSF, RBM4B,
GSTP1, CTTN, ENSG00000246889, ARHGEF17, ENSG00000255136, UVRAG, ENSG00000255507, AP003680.1, NDUFC2, NDUFC2-KCTD14, CHORDC1, ENSG00000280367, SLC36A4, PANX1, TMEM123, DIXDC1, AP000936.1, HYLS1, DDX25, ST3GAL4, ZBTB44-DT, ZBTB44, GLB1L2, NINJ2, NINJ2-AS1,
TULP3, NCAPD2, MRPL51, DDX47, TM7SF3, MED21, AMN1, AMN1-AS1, TUBA1C, ENSG00000258101, ACVR1B, SLC61A1, CD63, CD63-AS1, DNAJC14, TMEM198B, AC073896.4, PAN2, SRGAP1, NR2C1, AMDHD1, CCDC38, HCFC2, GLT8D2, POLR3B,
ISCU, SELPLG, TCHP, ALDH2, SRSF9, CABP1, RNF34, ZCCHC8, AC127002.2, VPS37B, ABCB9, RILPL2, EEF1AKMT1, USP12, AL353648.1, SUGT1P3, RGCC, ENSG00000170919, SLC25A30, ENSG00000251015, MED4, INTS6, DNAJC3, TPP2, ARGLU1,
ENSG00000272274, CARS2, PRECSIT, ARHGEF7, AL353704.1, UPF3A, PARP2, AL355075.4, RPPH1, C14orf93, TM9SF1, ENSG00000288820, SDR39U1, ENSG00000258744, RNU6-8, PSMA6, NFKBIA, LRR1, PCNX4, PCNX4-DT, HSPA2, GPHN, ENSG00000289626, ENSG00000275630, ACYP1,
ZC2HC1C, TMED10, AL691403.2, FOXN3, BTBD7, UNC79, SCARNA13, AK7, CCDC85C, EVL, SLC25A29, LPCAT4, AFG2B, MIR4716, SLC27A2, TRPM7, LOC128092252, USP3-AS1, AC013553.3, SNAPC5, ENSG00000259347, MAP2K5, MAP2K5-DT, FEM1B, ENSG00000260657,
PARP6, ENSG00000275527, COX5A, PRMT2IP, TSPAN3, IREB2, RASGRF1-AS1, TMED3, ZFAND6, SNHG21, AC105339.6, POLG-DT, LINC02351, ENSG00000259424, CHSY1, POLR3K, SNRNP25, ENSG00000228201, WDR90, CIAO3, UNKL, UNKL-AS1, TELO2, JPT2, NHERF2,
SNORD60, ENSG00000281010, TRAF7, SNHG19, ECI1, ENSG00000289222, ENSG00000140650, TMEM186, CLEC16A, ZC3H7A, AC010654.1, ITPRIPL2, ENSG00000261427, KNOP1, IQCK, ABCA15P, ENSG00000205534, AC009133.4, CDIPT, CDIPTOSP, AC120114.2, SEZ6L2, ASPHD1, ALDOA, AC093512.1,
ZNF764, AC026471.1, LOC124900375, NOL3, PLEKHG4, CENPT, NFATC3, DDX19A, DDX19A-DT, VAC14, MLKL, AC099508.1, TMEM170A, ENSG00000261717, MVD, CDH15, ZNF276, MYO1C, TSR1, ENSG00000289388, MINK1, DVL2, PLSCR3, TMEM102, AC129492.2,
ENSG00000214999, USP43, AC118755.2, SNHG29, ENSG00000277108, FAM222B, UTP6, CDK5R1, RAD51D, LOC105371749, MRM1, ACACA, EPOP, NR1D1, EIF1, CNTD1, COA3, CCDC43, ENSG00000279879, ENSG00000233483, KANSL1, KANSL1-AS1, TBKBP1, ENSG00000263798, SPOP,
KAT7, MKS1, LOC105371841, CYB561, TCAM1P, CEP95, AMZ2P1, C17orf58, KPNA2, AMZ2, SLC16A6, PRPSAP1, TNRC6C, CYTH1, CCDC40, GAA, CCDC137, OXLD1, SLC16A3, CYBC1, AC132938.6, LPIN2, ANKRD12, NDUFV2-AS1, VAPA,
IMPA2, RBBP8, AC090912.1, MIR4741, KCTD1, ARK2C, ZNF236, ZNF236-DT, ADNP2, CIRBP-AS1, GADD45B, PIP5K1C, SIRT6, RANBP3, RANBP3-DT, HNRNPM, ENSG00000279827, ZNF317, ANGPTL6, MRPL4, AC114271.1, RAVER1, RNASEH2A, STX10, YJU2B,
BRME1, CC2D1A, DNAJB1, RAB8A, OCEL1, ANKLE1, LSM4, SSBP4, COPE, DDX49, ZNF253, ANKRD27, RGS9BP, NUDT19, ENSG00000267475, CEBPG, AC010504.1, AC092295.1, ZNF260, ZNF527, PLEKHG2, RPS16, PLD3, C19orf47, LTBP4,
ZNF526, ENSG00000213904, GEMIN7, SYMPK, PPP5C, PPP5D1P, ZC3H4, LIG1, ZSWIM9, GYS1, SNORD35B, SCAF1, BCL2L12, IRF3, ZNF616, MBOAT7, TSEN34, ENSG00000267110, SYT5, RPL28, U2AF2, ZNF787, ZNF552, ZNF544, ENSG00000283515,
ZSCAN22, LOC105372480, ADI1, LOC124907725, ID2-AS1, ID2, ITGB1BP1, CPSF3, YWHAQ, TAF1B, LDAH, DNMT3A, SULT6B1, CEBPZOS, PRKD3, PRKD3-DT, AC010883.3, LINC01126, ENSG00000234690, CCT4, MDH1, WDPCP, UGP2, ENSG00000289943, LOC105369167,
ANXA4, GMCL1, PCBP1, ZNF638, FBXO41, AC073046.1, DOK1, GCFC2, AC005034.6, AC017002.6, ANAPC1, RNU4ATAC, ENSG00000265451, MAP3K2, MAP3K2-DT, FAM168B, PLEKHB2, CCNT2, ENSG00000224043, QTMAN, PHOSPHO2, CFAP210, SLC25A12, CDCA7, BMPR2,
KLF7, MIR7845, METTL21A, MREG, AAMP, ARMC9, GIGYF2, ATG4B, PCED1A, VPS16, ATRN, CDC25B, MAVS, MKKS, KIF16B, SEC23B, ACSS1, GINS1, MCTS2, TM9SF4, MAPRE1, PIGU, RBL1, AL136172.1, TTI1,
RPRD1B, ARFGEF2, CSE1L, CSE1L-DT, DDX27, SLC9A8, PARD6B, AURKA, CSTF1, ENSG00000289236, LSM14B, SLCO4A1, DNAJC5, APP, APP-DT, RWDD2B, ENSG00000156273, MORC3, AP000692.2, C2CD2, ZNF295-AS1, SUMO3, LSS, MCM3AP-AS1, HDHD5,
HDHD5-AS1, BID, HIRA, MRPL40, SEPTIN5, SEPT5-GP1BB, DGCR6L, AC007663.3, YPEL1, RSPH14, RAB36, GRK3, GRK3-AS1, HSCB, CHEK2, RHBDD3, EWSR1, PATZ1, EIF4ENIF1, AL096701.4, PRR14L, RBFOX2, POLR2F-AS1, MAFF, CSNK1E,
TAB1, TNRC6B, SGSM3, EP300-AS1, ZC3H7B, PHF5A, POLR3H, ENSG00000182057, PRR5, PRR5-ARHGAP8, TRABD, RPUSD3, VHL, TSEN2, ACVR2B, SCN5A, TRAK1, ANO10, ABHD5, ZDHHC3, EXOSC7, SACM1L, ENSG00000230530, ZNF589, QRICH1,
APEH, TUSC2, RAD54L2, WDR82, NISCH, RFT1, TKT, ABHD6, RPP14, HTD2, EOGT, ENSG00000244513, PPP4R2, ARL6, NIT2, ENSG00000242759, DUBR, ABHD10, UMPS, ENSG00000288713, KLF15, PLXNA1, RPN1, RAB7A, ISY1,
ISY1-RAB43, ENSG00000288996, STAG1-DT, FAIM, DIPK2A, RNF13, SIAH2, ENSG00000289005, RNA5SP146, MFSD1, AC080013.5, LRRC34, LRRIQ4, PARL, ENSG00000283765, CAMK2N2, POLR2H, LINC02026, XXYLT1, NCBP2, NCBP2AS2, DLG1, DLG1-AS1, RPL35A, PCGF3-AS1,
RNF4, SH3BP2, GRPEL1, SH3TC1, FBXL5, DHX15, SNORA26, RASL11B, SRD5A3-AS1, TMEM165, CLOCK, NOA1, CENPC, BMP2K-DT, HNRNPD, ENSG00000272677, HELQ, MRPS18C, HERC5, ENSG00000289532, CXXC4, PAPSS1, PLA2G12A, LARP1B, TERT,
LPCAT1, LINC02236, ZNF622, ENSG00000289112, PRKAA1, ENSG00000288911, RIMOC1, NNT, ENSG00000248092, MTREX, DHX29, IPO11, NLN, SGTB, MCCC2, POC5, ZBED3, ZBED3-AS1, PDE8B, MTX3, AC123595.1, AC123595.2, SLF1, KIAA0825, AC025766.1,
PAM, NREP, ENSG00000224032, SNORA13, RAPGEF6, SHROOM1, JADE2, BRD8, KIF20A, ANKHD1-DT, ANKHD1-EIF4EBP3, TNIP1, ANXA6, AC008641.1, GM2A, HMMR, NUDCD2, DUSP1, BOD1, RAB24, PRELID1, PHYKPL, RNF130, LINC00847, HEIH,
CDYL, TMEM170B, JARID2, KDM1B, LINC00240, ENSG00000287966, LINC01623, TRIM27, PPP1R11, TRIM39, HCG18, ENSG00000270604, PRR3, GNL1, ABCF1, ENSG00000290047, SNHG32, C2, EHMT2, BRD2, KIFC1, CUTA, SYNGAP1, LEMD2, ENSG00000288879,
SMIM29, SMIM29-AS1, TEAD3, MTCH1, USP49, SRF, XPO5, POLH, AL136131.3, SCIRT, HSP90AB1, SLC35B2, ENSG00000229862, CEP162, ASCC3, ENSG00000260000, BEND3, OSTM1, SMPD2, PPIL6, DCBLD1, GOPC, RNF146, CITED2, IGF2R,
CHST12, LFNG, FOXK1, USP42, CYTH3, RPA3, ARL4A, SNX13, ENSG00000279048, SP4, ENSG00000290069, ENSG00000105889, CYCS, HIBADH, ENSG00000228015, HERPUD2, HERPUD2-AS1, MPLKIP, SUGCT, MRPS24, FIGNL1, ENSG00000290114, MRPS17, AUTS2, AC211476.2,
FZD9, HSPB1, STEAP1, STEAP2, STEAP2-AS1, GIGYF1, SERPINE1, SYPL1, PRKAR2B, SMIM30, ENSG00000289630, HILPDA, HILPDA-AS1, ENSG00000273184, NUP205, TPK1, EZH2, ENSG00000289052, PRKAG2, LINC01003, RBM33, RBM33-DT, AC009403.2, CLN8, KBTBD11-OT1,
ENSG00000269954, NEIL2, FDFT1, PCM1, EXTL3, PURG, WRN, RAB11FIP1, TACC1, AP3M2, AC103724.3, POLB, VDAC3, SMIM19, SNAI2, ENSG00000288761, PCMTD1, ENSG00000228801, RAB2A, AC084082.1, RDH10-AS1, HNF4G, LINC01607, MRPS28, LOC124906712,
RBM12B, RBM12B-DT, RBM12B-AS1, CFAP418-AS1, CFAP418, LRP12, TAF2, AP005717.2, ATAD2, ENSG00000289050, ST3GAL1, ENSG00000261220, AC108002.1, GLI4, TOP1MT, EEF1D, PYCR3, HGH1, HSF1, BOP1, AC084125.1, C8orf82, UHRF2, DCAF12, DNAJB5-DT,
DNAJB5, TOMM5, ENSG00000256966, SLC25A51, VPS13A, VPS13A-AS1, ISCA1, GADD45G, ENSG00000285907, ENSG00000289123, BICD2, PTCH1, AL133477.2, TRIM14, KLF4, PTBP3, WDR31, MEGF9, STRBP, MIR181A2HG, LRSAM1, LOC124900275, C9orf78, USP20, FNBP1,
POMT1, VAV2, DPP7, SSNA1, ANAPC2, RNF224, GTPBP6, PPP2R3B, AL732314.6, SLC25A6, STS, MIR4767, PUDP, USP9X, SYP, FAM120C, PBDC1, CSTF2, PRPS1, AMMECR1, LONRF3, RAP2C, HPRT1, PABIR3, FMR1,
MTM1, SSR4, IDH3G, EMD, ATAD3A, MIB2, FAAP20, TPRG1L, AL513320.1, PLEKHG5, ERRFI1, ENSG00000238290, GPR157, CENPS, CENPS-CORT, AL139424.1, PRDM2, TMEM51, TMEM51-AS1, DDI2, ACTL8, ECE1, RAP1GAP, USP48, KDM1A,
HMGCL, TENT5B, RPA2, AL009181.1, TMEM39B, AL445248.1, TXLNA, TRIM62, ENSG00000233246, ZMYM6, ENSG00000271741, LSM10, LITATS1, ZC3H12A, LOC130932201, P3H1, C1orf50, ENSG00000283580, SLC6A9, RNU5F-1, RPS8, AL592166.1, SNORD55, MMACHC, CCDC163,
RPL21P25, OSBPL9, KTI12, AL445685.1, ENSG00000285839, ZFYVE9, ALG6, CCN1, RPAP2, GLMN, DIPK1A, PRPF38B, CLCC1, TMEM167B, TMEM167B-DT, PSMA5, AMIGO1, LAMTOR5, CD58, CGN, S100A6, S100A2, ADAM15, SLC50A1, DPM3,
GBA1, ASH1L, DAP3, YY1AP1, ARHGEF2, ARHGEF2-AS2, IFI16, PRRC2C, CACYBP, LOC105371622, QSOX1, STX6, UBE2T, CD55, ENSG00000203709, LINC00467, ENSG00000287033, LBR, H3-3A, PARP1, MRPL55, C1orf198, ENSG00000223393, DISC1, LINC01348,
LGALS8, LGALS8-AS1, SCCPDH, IDI1, WDR37, ANKRD16, FBH1, SFMBT2, RSU1, LOC105376435, AL358780.1, BMI1, ACBD5, CREM, NCOA4, IPMK, NRBF2, KIFBP, TYSND1, SEC24C, LOC124902453, POFUT4, AP3M1, STAMBPL1, PANK1-AS1,
HHEX, CC2D2B, PI4K2A, NT5C2, STN1, SLK, ENSG00000289744, LOC102724351, GSTO2, ITPRIP, SMNDC1, C10orf88, OAT, FAM53B, CTBP2, EDRF1, EDRF1-DT, AL158835.2, BNIP3, PWWP2B, INPP5A, LRRC56, PANO1, ART5, STIM1,
STIM1-AS1, MIR4687, ARFIP2, TIMM10B, ENSG00000283977, TAF10, DENND5A, RNF141, IRAG1-AS1, GALNT18, FAR1, SERGEF, NAV2, ALKBH3-AS1, AC087521.3, CELF1, CNOT12, SSRP1, LPXN, TMEM132A, ENSG00000256196, VWCE, MIR4488, ASRGL1, AP003306.2,
HNRNPUL2, RNU2-2, SPINDOC, NAA40, ENSG00000288852, CDCA5, ZFPL1, RELA, RELA-DT, ZDHHC24, ACTN3, SPTBN2, FAM86C2P, CHKA, C11orf24, LOC105369363, FADD, PDE2A, PDE2A-AS1, ATG16L2, SPCS2, XRRA1, CLNS1A, RSF1, AAMDC,
FZD4, FZD4-DT, TMEM135, FUT4, CEP57, PPP2R1B, PIH1D2, NKAPD1, CENATAC, OAF, SNX19, RAD52, SCNN1A, CD27-AS1, TAPBPL, CDCA3, MAGOHB, GPR19, INTS13, FGFR1OP2, SINHCAF, DNM1L, KIF21A, SLC2A13, GXYLT1,
KANSL2, FKBP11, SPATS2, MCRS1, LIMA1, LARP4, CSAD, ZNF740, PFDN5, ENSG00000288663, MAP3K12, HOXC13, HOXC13-AS, COPZ1, AC034102.7, SMARCC2, GLS2, ENSG00000285528, STAT6, COXFA4L2, DDIT3, LRIG3, LRIG3-DT, SLC16A7, DYRK2,
NUP107, LOC100507250, ENSG00000258048, UBE2N, IKBIP, GAS2L3, CHPT1, MTERF2, SSH1, ENSG00000289311, ATP2A2, PLBD2, PRKAB1-AS1, PRKAB1, DYNLL1, ENSG00000279001, P2RX7, GTF2H3, EIF2B1, NCOR2, AC073578.2, GOLGA3, ENSG00000279135, TNFRSF19, ENSG00000230641,
ENSG00000289302, ALG5, SLC25A15, TPT1, SUCLA2, FAM124A, ATP7B, DNAJC3-DT, AL442067.3, HNRNPC, CFL2, FBXO33, LOC105370460, MAP4K5, ATL1, GCH1, MAPK1IP1L, HSPA2-AS1, ZFYVE26, DCAF4, MIDEAS, FOXN3-AS1, ENSG00000275198, PAPOLA, ENSG00000260806,
CYP46A1, ATP5MJ, BRF1, SLC12A6, GOLGA8A, LOC105370791, MGA, TP53BP1, MAP1A, LOC105370802, LYSMD2, DNAAF4, DNAAF4-CCPG1, HERC1, PARP16, SLC24A1, INTS14, RPLP1, STOML1, ENSG00000246877, CHRNA5, FAH, DET1, ENSG00000173867, POLG,
ENSG00000272888, CHD2, MIR3175, NME4, DECR2, STUB1-DT, FBXL16, MAPK8IP3, EME2, MRPS34, SRRM2-AS1, SRRM2, FLYWCH1, KREMEN2, LOC124900372, LOC105371062, PAM16, CORO7-PAM16, CORO7, DNAJA3, GSPT1, SYT17, ENSG00000238045, VPS35, HEATR3,
ENSG00000259843, MT2A, ARL2BP, KATNB1, ENSG00000288753, USB1, ZNF319, MMP15, CFAP263, CES2, E2F4, HSD11B2, AC009061.1, TANGO6, FCSK, MTSS2, IST1, PSMD7-DT, PSMD7, GLG1, TMEM231, C16orf46, ENSG00000245059, SNAI3, DEF8,
INPP5K, PITPNA-AS1, P2RX5, P2RX5-TAX1BP3, CHRNE, RNF167, SLC25A11, NLRP1, TXNDC17, KIAA0753, AC113189.1, CD68, ELAC2, ADORA2B, MED9, DRG2, MAPK7, SARM1, AC002094.4, TRAF4, PHF12, MYO18A, TP53I13, ENSG00000290082, LRRC37B,
ENSG00000267321, DUSP14, FBXL20, AC005288.1, CASC3, P3H4, CNP, UBTF, LRRC59, AC005920.1, AC005920.3, COIL, YPEL2, ENSG00000213228, COG1, TRIM47, CBX2, AC116025.2, NDUFAF8, ANAPC11, ALYREF, QTGAL, PTPN2, IMPACT, RPRD1A,
CTDP1, CTDP1-DT, AC068473.5, AC004156.1, MIDN, ABHD17A, TJP3, ZBTB7A, FEM1A, AC005523.1, CTXN1, ENSG00000269139, ENSG00000266950, DNMT1, AC011446.3, ASF1B, ADGRL1-AS1, MYO9B, HAUS8, GTPBP3, UQCRFS1, UQCRFS1-DT, CCNE1, ZNF507, CEBPA,
CEBPA-DT, LSM14A, TMEM147, TMEM147-AS1, APLP1, ZFP30, CATSPERG, DYRK1B, BLVRB, EGLN2, ZNF574, ENSG00000289115, ZNF296, ENSG00000267395, CALM3, RUVBL2, LIN7B, AC011450.1, AC008655.2, ENSG00000267905, ETFB, ENSG00000268889, ZNF480, AC010320.3, ZNF83,
ZNF525, MYADM, ENSG00000228323, AC010327.8, ZNF581, LINC02560, ZNF324B, TRIM28, RN7SL525P, ENSG00000267858, RPL23AP79, HPCAL1, LPIN1, GEN1, SLC35F6, CGREF1, RASGRP3, MTA3, PREPL, CAMKMT, PRKCE, CALM2, ENSG00000273269, PSME4, EML6,
C2orf42, ALMS1, ENSG00000285068, TET3, DCTN1, INO80B, INO80B-WBP1, TGOLN2, ENSG00000290110, RNF103, CD8A, CNNM4, EIF5B, PDCL3, RNF149, TMEM177, ORC4, MBD5, ARL5A, FMNL2, PKP4, CCDC148, AC079305.3, HNRNPA3, MIR4444-1,
ITPRID2, ENSG00000260742, DNAJC10, NEMP2, NEMP2-DT, CLK1, AC064836.3, PIKFYVE, IKZF2, AC079610.1, TUBA4A, TUBA4B, SPEGNB, CHPF, TMEM198, FARSB, SERPINE2, EIF4E2, TIGD1, MIR5001, LRRFIP1, FKBP1A, ENSG00000274322, MIR6869, STK35,
PTPRA, LINC01730, ISM1, DSTN, DTD1, RALGAPA2, ENSG00000233492, PYGB, ASXL1, E2F1, AL035420.1, RAB5IF, SRC, SNHG17, ZHX3, ZNFX1, ZFAS1, SNORD12C, ENSG00000274760, ENSG00000277830, UBE2V1, ENSG00000236352, RBM38, CABLES2, DIDO1,
ENSG00000237945, ENSG00000288711, ENSG00000159216, VPS26C, AP001412.1, GET1, CSTB, AGPAT3, CFAP410, AP001062.2, CLTCL1, ENSG00000287146, MIR3618, MIR1306, ZDHHC8, PRODHLP, PPM1F, ENSG00000224086, ZNF70, CABIN1, KIAA1671, TFIP11, TFIP11-DT, SMTN, SFI1,
YWHAH, APOL2, GGA1, PDXP-DT, PDXP, MIEF1, MCAT, TSPO, KIAA0930, SIRAL2, ATXN10, BRD1, MAPK12, TYMP, CRBN, OGG1, JAGN1, IQSEC1, RAB5A, EFHB, AZI2, ZCWPW2, ENSG00000283563, XYLB, ACVR2B-AS1,
ENSG00000223797, ZBTB47, ENSG00000230084, HIGD1A, ENSG00000280571, SNRK, KIAA1143, KIF15, CCDC51, TMA7, ENSG00000290315, CISH, DCAF1, TEX264, LOC124906237, PHF7, BAP1, SPCS1, SFMBT1, ENSG00000280417, ARHGEF3, SLMAP, PXK, PTPRG, ATXN7,
MAGI1, MITF, TBC1D23, AC129803.1, TFG, CD47, GTPBP8, AC074044.1, ZDHHC23, LRRC58, BTNL12P, FAM162A, PODXL2, ENSG00000285600, SEC61A1, H1-10, EFCAB12, TOPBP1, ENSG00000291042, ENSG00000249540, PFN2, MBNL1-AS1, MISO1, PPM1L, YEATS2,
BCL6, ENSG00000289331, ENSG00000290021, HES1, ENSG00000260261, IDUA, POLN, HAUS3, ENSG00000290263, ACOX3, FAM86KP, NKX3-2, CC2D2A, QDPR, LCORL, ADGRA3, SEPSECS, ENSG00000281501, ANAPC4, WDR19, ENSG00000249207, CHIC2, ENSG00000287534, ANKRD17-DT, NUP54,
ENSG00000286074, FAM47E, CCNG2, PLAC8, GPAT3, KLHL8, SMARCAD1, SMARCAD1-DT, STPG2, RAP1GDS1, ENSG00000214559, METAP1, MTTP, TRMT10A, ENSG00000248161, ENSG00000246560, ENSG00000288913, ELOVL6, TIFA, CAMK2D, HSPA4L, RAB33B, RAB33B-AS1, ENSG00000145391, TBC1D9,
ENSG00000273472, LRBA, WWC2, WWC2-AS2, UFSP2, CFAP96, SUB1, PELO-AS1, SETD9, AC008937.1, PIK3R1, CCDC125, TAF9, AK6, RAD17, TNPO1, ANKRD31, HMGCR, AC008897.2, IQGAP2, WDR41, ATG10, CHD1, LOC100289230, DTWD2,
SNX2, PRRC1, HINT1, LYRM7, VDAC1, AC008608.2, SPATA24, CYSTM1, APBB3, SLC35A4, TMCO6, DELE1, GNPDA1, PPARGC1B, ENSG00000254333, ENSG00000289970, PWWP2A, PANK3, ENSG00000288615, LINC01366, CPEB4, SFXN1, NOP16, HIGD2A, FAM193B,
ENSG00000272459, NHP2, ENSG00000289726, ZNF354A, ENSG00000280161, MIR4638, RACK1, SNORD95, ENSG00000237786, SIRT5, ENSG00000289981, H2BC6, ENSG00000283064, ENSG00000225173, GTF2H4, ENSG00000288473, VARS1, PPT2, PPT2-EGFL8, LOC100507547, ENSG00000285085, ITPR3, MAPK14, CUL9, TRAM2,
TRAM2-AS1, TMEM14A, CILK1, BEND6, KIAA1586, LMBRD1, FAM135A, FAM135A-AS1, KCNQ5, ENSG00000285844, SLC17A5, CDC50A, TMEM30A-DT, SENP6, IBTK, SNX14, SNHG5, KLHL32, SESN1, REV3L, TRAF3IP2-AS1, TBC1D32, PKIB, TRMT11, ECHDC1,
STX7, BCLAF1, HIVEP2, FUCA2, SF3B5, PCMT1, ZBTB2, CEP43, Z94721.1, ENSG00000272980, Z94721.3, AL354892.2, TBP, LINC03014, LINC03015, TOMM7, ENSG00000286703, NUP42, ENSG00000288962, CBX3, HNRNPA2B1, NOD1, LSM5, KBTBD2, BBS9,
ENSG00000280890, ASL, TMEM248, NSUN5, BAZ1B, BUD23, DNAJC30, AKAP9, PTCD1, CPSF4, ATP5MF, ATP5MF-PTCD1, GNB2, NAPEPLD, SRPK2, MET, CAPZA2, ST7-OT4, CADPS2, SMKR1, EXOC4, CREB3L2, ZC3HAV1L, ZC3HAV1, HIPK2,
KDM7A, KDM7A-DT, LOC728743, CDK5, LOC128092247, XRCC2, INSIG1, INSIG1-DT, LMBR1, SLC7A2, PSD3, ATP6V1B2, SLC39A14, RHOBTB2, TNFRSF10A, TNFRSF10A-DT, CLU, DCTN6, DCTN6-DT, UBXN8, ASH2L, LINC03042, RNF170, HOOK3, MIR4469,
CEBPD, ENSG00000288818, LYPLA1, TGS1, TMEM68, YTHDF3, ENSG00000270673, SGK3, SLCO5A1, SLCO5A1-AS1, NBN, TRIQK, RPL30, ENSG00000288752, YWHAZ, DERL1, NTAQ1, TMEM65, NDUFB9, TATDN1, ENSG00000253438, ZFAT, DENND3-AS1, AC134682.1, THEM6,
LNCOC1, TIGD5, ZFTRAF1, LINC02851, NFIB, ZDHHC21, TZMP1, NDUFB6, KIF24, NUDT2, GRHPR, FXN, ZFAND5, ENSG00000288865, CEP78, ENSG00000289440, PSAT1, TLE4, KIF27, CDC14B, CORO2A, TGFBR1, TMEM38B, RAD23B, ELP1

Transcription factor: MAX (MYC associated transcriptional regulator X)
